HP_ABNORMALITY_ON_PULMONARY_FUNCTION_TESTING
Homo sapiens, MSigDB 2026.2.Hs, Human Phenotype Ontology

Abnormality on pulmonary function testing. Any anomaly measure by pulmonary function testing, which includes spirometry, measures of diffusing capacity, and plethysmography. [https://orcid.org/0000-0002-0736-9199, PMID:22347750, PMID:24695507]

Exact source: HP:0030878

Members (215):
ABCA3, ABCC6, ABCD3, ACP5, ACTA1, ACTN2, ADAMTSL2, ADSS1, AKT1, ALMS1, ANG, ANXA11, ARSB, ATP11A, ATXN2, B3GALT6, BAG3, BAP1, BICD2, BORCS8, BTNL2, CCNF, CEACAM3, CEACAM6, CFAP410,
CFTR, CHCHD10, CHMP2B, CLCA4, COL2A1, COL6A2, COPA, CRPPA, CSF2RA, CSF2RB, CTLA4, DAO, DCTN1, DCTN4, DDR2, DKC1, DLK1, DMD, DNAH11, DNAH9, DNASE1L3, DNMT3B, DOCK11, DOK7, DPP9,
DSP, DUX4, DUX4L1, EDNRA, EIF2AK4, EMD, ENG, ERBB4, FAM111B, FAM13A, FARSA, FBN1, FCGR2A, FGFR3, FIG4, FKRP, FLNB, FLVCR1, FRG1, FUS, GALNS, GCLC, GDAP1, GGPS1, GIPC1,
GLB1, GLE1, GLT8D1, GNPTAB, GSTM3, HCK, HES7, HFE, HLA-B, HLA-DPA1, HLA-DPB1, HLA-DRB1, HMGCS1, HMOX1, HNRNPA1, HPS1, HPS4, HSPB8, IKZF1, ITCH, ITPR3, JAG2, JPH1, KBTBD13, KCNN4,
KLHL41, LRP12, LTBP3, MAP3K20, MATR3, MCIDAS, MEG3, MEGF10, MESP2, MIF, MT-TL1, MT-TL2, MT-TN, MT-TS1, MUC5B, MYH7, MYO1H, MYOT, MYPN, NAA10, NDUFAF6, NEB, NEFH, NEK1, NEK10,
NF2, NKX2-1, NLRP3, NOTCH2NLC, NUTM2B-AS1, OPTN, PABPN1, PARN, PDGFB, PFN1, PIEZO2, PIK3CA, PLOD1, POGLUT1, POT1, PRPH, PRTN3, PTPN22, PUS1, PYROXD1, RFC4, RILPL1, RNF168, RNU4ATAC, RPA1,
RTEL1, RTL1, SBF2, SCNN1A, SCNN1B, SCNN1G, SELENON, SERPINA1, SFTPA1, SFTPA2, SFTPC, SGCG, SLC11A1, SLC12A6, SLC25A21, SLC26A9, SLC34A2, SLC6A14, SLC9A3, SMARCB1, SMARCE1, SMCHD1, SMO, SMPD1, SNUPN,
SOD1, SOX17, SQSTM1, STAC3, STK36, STN1, STX1A, SUFU, SYNE1, SYT2, TAF15, TARDBP, TBK1, TERC, TERT, TGFB1, TINF2, TNNC2, TNNT1, TOR1A, TOR1AIP1, TPM2, TPM3, TRAF7, TRAPPC11,
TREM2, TRIM63, TRIP4, TSC1, TSC2, TTN, UBQLN2, UNC13A, UNC45B, VAPB, VCP, WDR19, WFDC2, XYLT1, XYLT2
